negative regulation of RNA catabolic process
Homo sapiens, Harmonizome dataset GO Biological Process Annotations 2023

Any process that stops, prevents or reduces the frequency, rate or extent of RNA catabolic process. (Gene Ontology, GO_1902369)

Link: http://amigo.geneontology.org/amigo/term/GO_1902369
Set type: biological process
Association: gene-biological process associations from curated gene annotations
Measurement: association by literature curation

Genes (8):
FMR1, NRDE2, PHAX, PKP1, PKP3, TENT2, TNIP1, ZCCHC17
